Organism: Gallus gallus
Source: miRDB v6.0
Method: targets predicted by MirTarget, scored from 50 to 100; a score above 80 is most likely real

Predicted targets, score 80 to 90 (36):
BPIFB3L CCDC3 COG1 CPM CTNNAL1 DAD1 DCTN3 EHF FSBP FUCA2 GABRG1 GABRR2 HOOK3 HYLS1 INHBA KAT14 KCTD2 LEF1 LOC420808 MED1 MKX NKX3-1 NRXN1 P4HA1 PBX4
PCYT1B PFN2 PLCB2 PLEKHH2 SIM1 TMEM184A TNFSF15 TSPAN4 UCK1 USP37 ZMAT5

Predicted targets, score 90 to 100 (11):
ADAMTS5 ARHGAP5 ELAVL1 FAP FMOD GINS3 HOMER3 KCNN2 MOV10L1 PTGDS WDR48

Transcript models since retired from RefSeq, score 80 or more (14):
- XM_004935357
- XM_004935372
- XM_015276135
- XM_015276136
- XM_015286134
- XM_015286699
- XM_015286702
- XM_015286703
- XM_015288813
- XM_015289832
- XM_015292274
- XM_015299669
- XM_015299670
- XM_421038

microRNA: gga-miR-762
